Organism: Mus musculus
Source: TFLink, small-scale evidence

Targets (2):
- Bmp4 (bone morphogenetic protein 4): inferred by curator [TRRUST]; PMID 29087512, 12771139
- Runx2 (runt related transcription factor 2): inferred by curator [TRRUST]; PMID 29087512, 20458143

Transcription factor: Hoxd13 (homeobox D13)
